Organism: Aspergillus nidulans FGSC A4
Source: Gene Ontology annotations
Aspect: biological process
Evidence codes: IEA electronic annotation

Genes annotated directly (1):
- rho2 (putative Rho GTPase Rho 2): involved in, IEA

GO term: positive regulation of cell integrity MAPK cascade
Any process that activates or increases the frequency, rate or extent of a cell integrity MAPK cascade.
Identifier: GO:1903139
Synonyms: positive regulation of cell wal integrity MAPK pathway; positive regulation of cell wall biogenesis, MAPKKK cascade; positive regulation of MAPK cascade involved in cell wall organization or biogenesis; positive regulation of MAPKKK cascade involved in cell wall biogenesis
Parent terms: is a positive regulation of stress-activated MAPK cascade; is a regulation of cell integrity MAPK cascade
Regulates: positively regulates cell integrity MAPK cascade
